Organism: Mus musculus
Source: Gene Ontology annotations
Aspect: molecular function
Evidence codes: IBA biological aspect of ancestor; IEA electronic annotation; ISO sequence orthology; ISS sequence or structural similarity

Genes annotated directly (6):
- Glud1 (glutamate dehydrogenase 1): enables, ISO
- Sesn1 (sestrin 1): enables, ISS; IBA; IEA; ISO
- Sesn2 (sestrin 2): enables, ISS; IBA; IEA; ISO
- Sesn3 (sestrin 3): enables, IBA
- Ubr1 (ubiquitin protein ligase E3 component n-recognin 1): enables, IEA; ISO
- Ubr2 (ubiquitin protein ligase E3 component n-recognin 2): enables, IEA; ISO

GO term: L-leucine binding
Binding to L-leucine, 2-amino-4-methylpentanoic acid.
Identifier: GO:0070728
Parent terms: is a amino acid binding; is a carboxylic acid binding; is a cation binding
